negative regulation of macrophage inflammatory protein 1 alpha production
Mus musculus, Gene Ontology annotations

Any process that stops, prevents, or reduces the frequency, rate, or extent of production of macrophage inflammatory protein 1 alpha.

Identifier: GO:0071641
Synonyms: negative regulation of CCL3 production; negative regulation of chemokine (C-C motif) ligand 3 production; negative regulation of MIP-1a production
Parent terms: is a negative regulation of chemokine production; is a regulation of macrophage inflammatory protein 1 alpha production
Regulates: negatively regulates macrophage inflammatory protein-1 alpha production
Aspect: biological process
Evidence codes: IMP mutant phenotype; ISO sequence orthology

Genes annotated directly (3):
- Arg2 (arginase type II): involved in, IMP PMID:27074721
- Sirpa (signal-regulatory protein alpha): involved in, IMP (occurs in macrophage; part of cellular response to lipopolysaccharide) PMID:17954568
- Mefv (Mediterranean fever): involved in, ISO
